Organism: Homo sapiens
Source: Rat Genome Database disease ontology annotations
Evidence codes: IAGP association of genotype and phenotype

Genes annotated directly (1):
- KDM6A (lysine demethylase 6A): IAGP from ClinVar; IAGP from OMIM; IAGP from ClinVar PMID:11261516; 16 more

Disease: Kabuki Syndrome 2
Identifier: DOID:9007875
Synonyms: KABUK2; KABUKI SYNDROME - KDM6A; KDM6A-RELATED CONDITION
Parent terms: is a Kabuki syndrome
